PK1
Homo sapiens, Harmonizome dataset DepMap CRISPR Gene Dependency

Link: https://depmap.org/portal/cell_line/ACH-000307
Set type: cell line
Association: gene-cell line associations by sensitivity of cell line to gene knockdown
Measurement: relative cell proliferation

Genes (359):
VRK2, FIRRM, ZNF444, ZNF233, IL1RN, DAPL1, HPCAL4, MMRN2, IRF2, FIGNL1, LRRC8B, TSR3, CRYBB1, ST8SIA5, CKAP2L, EMX1, ZNF280B, C1orf216, RAPGEFL1, SPTBN4, ZNF488, PNLIP, PCSK1N, XPO4, TTC36,
ARL6IP1, TMEM61, CHST3, MGAM, LYG2, TAFA4, CYP1A2, KLHL31, PCED1A, PCDHGA9, EDF1, CAPRIN1, CD40, TMC4, RIN2, ST6GAL2, PGPEP1L, PPP1R35, DNAJC1, LTA, USP6NL, FAM110B, FAM89A, SLC8A1, RLF,
ZDHHC11, GRHL2, KIFC2, AGBL2, MARCHF2, CD163L1, TP63, PLPP7, MYL3, FABP12, MICALL1, ERBB3, PSKH2, CELF4, PHETA2, AURKC, PCDH12, SMAD3, RAI1, MPHOSPH8, TMEM132D, CATIP, HORMAD1, PTP4A2, ZDHHC20,
DHX29, PAX6, GSC2, TTYH2, FYN, OR4C11, ASCC2, PEX11A, SLC23A2, FIBIN, SLC16A12, CABP2, CARTPT, CAMSAP1, MAST4, TRIT1, EDC3, VPS4B, UGDH, ACR, SMYD5, HOXC12, OR5B12, SPIB, ACTR1B,
RWDD2B, LCMT2, BEND4, PIGL, VTA1, ANKRD34A, HBS1L, PPP1R3D, F3, IDI2, FOXB1, ANKRD16, ZNF606, KLHL14, RLN3, SGMS1, RPRML, SCN4A, CCDC81, ZNF578, TM2D1, ASCC1, HOMER2, RAC2, MYL7,
KLK15, FOXE3, TREM1, JAKMIP2, B3GAT3, KLHDC8A, TENM1, HMG20A, SSR1, NEUROD2, PTCHD4, CGGBP1, TPPP2, FAM193A, BLTP1, CYP27C1, NPFF, CRABP2, CDK20, MGAT4A, DLL4, SLC35A3, C14orf93, SHROOM4, ARHGAP23,
MMP26, TEP1, STYXL2, NSD1, ZBTB5, OR52M1, NR2F2, NECAP1, A4GALT, RSPO2, LAP3, COMMD8, ERBB2, CHCHD10, RANBP10, CEP43, ZNF575, DOCK5, FSTL5, GPR37L1, CNTN2, PPP1R1A, CNOT10, KIF1B, RASAL1,
TRIM28, SDK1, MCTS1, PROP1, MYPOP, VAMP3, SFRP5, IL37, OR1K1, RILPL2, NUCKS1, RBP3, SHOX2, SNCA, RNH1, NFATC2IP, FLNB, UNC5B, LRP5, OR7D4, RAB14, MAGEF1, CDCA3, ZNF470, TM2D3,
CYP4F22, METAP1D, CEP44, CASP10, CDC42BPB, FNDC10, NAA40, REEP1, LZTS3, MMP15, MAVS, SSR3, METRN, ARHGEF11, EREG, CEACAM6, KIF22, OR4C12, RCN1, RNF103, CARD9, CAMKK2, APOLD1, OTX1, PGLS,
SNX21, ENTPD8, ENTR1, FGF8, TRIP10, DAXX, MYOM3, PGM3, OTUD1, E2F1, CCDC22, TMEM132E, TFCP2L1, HDDC3, TYR, GIGYF2, WFDC8, SLC35B2, LRTM1, ATXN7L2, CEP85, HDGFL2, NOSTRIN, FAM229A, STXBP1,
STYK1, C2orf80, TAF11, LHX5, CXCL2, TGFBR2, GBP2, HTT, GSDME, LTBP2, CCDC88B, C11orf91, CDCP2, SBK2, TTC5, B4GALT7, GZMB, MUC16, ANXA2R, TPRA1, ZNF714, SEC31B, GPR148, IQCF6, G3BP1,
GAL3ST4, ZBTB4, RABIF, ITGB6, RNF121, GFRA1, CBLN4, SP1, CMTM4, RRAGC, CCDC69, KCNK7, TM2D2, CDC42EP5, CXCR4, NCR2, CEPT1, PTGIS, CRLF1, EFS, GLTP, EIPR1, PPP5C, CLCF1, OR9A2,
DNAJC14, P2RX3, HEBP1, AP5B1, WNT11, C19orf44, TESPA1, ACAA2, WIZ, TMEM208, STRIP1, SLC30A10, LAMC3, SCP2, ERI3, POC1A, PTTG2, PRMT6, CACUL1, UBE2D1, RAPGEF5, BRSK2, TRAF3, FAM170B, COLGALT1,
ITGA10, RASA3, FLAD1, TFAP4, VPS4A, MTMR8, A1BG, UXS1, OR7C2, ACTG2, ITPRIP, L3MBTL2, C8orf74, RBBP8NL, SMPDL3B, KRT4, KRTAP19-3, PSD4, TM9SF1, ATF3, FAHD2B, FIS1, NUP37, ST6GALNAC6, CTRB2,
FBXO28, RPIA, CTC1, SH2D7, ARHGAP44, MAEA, NUSAP1, ITGA4, GNPNAT1
